# response to gonadotropin-releasing hormone

Organism: Bos taurus
Source: Gene Ontology annotations
Aspect: biological process
Evidence codes: IEA electronic annotation

Any process that results in a change in state or activity of a cell or an organism (in terms of movement, secretion, enzyme production, gene expression, etc.) as a result of a gonadotropin-releasing hormone stimulus. Gonadotropin-releasing hormone (GnRH) is a peptide hormone responsible for the release of follicle-stimulating hormone (FSH) and luteinizing hormone (LH) from the anterior pituitary. GnRH is synthesized and released by the hypothalamus.

Genes annotated directly (1):
- TCF12 (transcription factor 12): involved in, IEA

Further genes annotated to more specific terms (3):
- MGARP (mitochondria localized glutamic acid rich protein)
- GPR173 (G protein-coupled receptor 173)
- GNRHR (gonadotropin releasing hormone receptor)

Identifier: GO:0097210
Synonyms: response to GnRH
Parent terms: is a response to peptide hormone
Child terms with annotated genes: cellular response to gonadotropin-releasing hormone (3)
